# HOXB3 (homeobox B3)

Organism: Homo sapiens
Source: ChEA3 tissue library, osteoblast
Content: genes co-expressed with the factor in samples of this tissue

Co-expressed genes (300):
HOXB5, HOXB6, HOXB8, WT1, RAPSN, MEPE, RP1-302G2.5, KCNH2, PRAME, TNNI1, TAC3, MYOD1, VGLL2, SHD, GATA5, OR10R3P, RP11-408E5.4, AC006548.26, AC073464.11, AP000362.1, CASP1P1, CH17-60O17.1, CH17-60O17.4, CTD-2272G21.1, CTD-2526L21.2,
CTD-2587H24.4, CTD-2651B20.2, CYP4F32P, DUX4L10, DUX4L11, DUX4L14, DUX4L15, ENSAP3, FAM8A3P, FGFR1OP2P1, GKN3P, HBZ, HMGB1P29, IGHV3-79, IGLV3-29, IGLV7-46, KRTAP8-2P, MAGEB2, MGAT2P1, MRPL50P1, MTCO2P4, MYCLP2, NCOR1P3, OR8S21P, PPP1R2P5,
RP11-1149M3.2, RP11-130N24.2, RP11-16F15.4, RP11-179A10.3, RP11-197B12.1, RP11-294C11.11, RP11-300I6.5, RP11-366M4.14, RP11-432M8.19, RP11-544M22.3, RP11-636N17.1, RP11-983G14.2, RP4-607J2.1, RPP40P2, SSR1P2, TRBV12-2, TRIM43CP, UGT1A5, USP17L12, USP17L21, VDAC1P12, VN1R91P, IGHV3-42, LA16C-349E11.1, PPP1R26P3,
RP1-66C13.4, RP11-294C11.3, TRIM51BP, GAGE12C, GAGE12D, RPL7P3, UNCX, MYF5, IRS4, RP6-24A23.6, CDH15, MYL1, MYMK, FLT4, ELAVL2, OR2W3, F13A1, PAX7, RP11-320N7.1, GABRA3, L1CAM, GPR179, AC006022.4, AF238380.8, FAM166AP1,
FGF4, FIGLA, IL6RP1, MS4A13, OR7E83P, RP11-230C9.1, RP5-1100H13.3, RP5-831C21.1, SPIC, TRIM49D1, YY1P1, MYL2, C6orf15, NGFR, CHRND, MYH7, XAGE1A, ACTC1, HOXB9, NCAPGP2, POU4F1, SMYD1, AVPR2, DUSP9, ADGRA1,
ASB5, WNT3A, BECN2, LBX1, ALPK3, SOX21, UTF1, MYL11, BPIFA1, MSTN, CHRNA1, NPY5R, SBK2, CKM, BEND4, NKX2-4, NKX2-1, MYBPC1, CIR1P2, NOP56P2, KCNQ2, MNX1, PAGE2, MYOG, CAMKV,
CAV3, MAGEB6, MYO18B, CDX2, SOX8, KLHL41, LHX6, EPHA7, PRRT4, FNDC5, UTS2R, FOXD3, SFRP5, DUSP13B, TNNT2, ACTA1, SGCA, TNNC1, HS3ST5, MMP9, GZMB, PRR35, TNFRSF13C, RP11-775A1.2, SAGE1,
CT45A10, RP11-723C11.2, XIRP2, KLK8, NRAP, MB, DUX4L13, GH2, IGHVII-65-1, FITM1, SP9, MYBPH, AMH, CBFA2T3, TRGV2, HMX1, NNAT, IGFBPL1, NKX3-2, MAPK15, ARPP21, DOK7, RASGRF1, PITX3, TCF15,
FGFR4, NES, HOOK1, MAGEA2, GATM, MGAT5B, GATA4, ELMOD1, PAGE5, TRIM58, KLHL40, FAM163B, GALNT13, JPH1, MAGEA1, CHRNG, MYO3A, TP73, HOXB4, MEGF10, RBFOX1, ACTB, FXYD6, CHRNB1, OLIG2,
VASH2, MYF6, BMP7, ARHGAP4, PRF1, MUSK, AC079987.2, RP13-26D14.2, GABRQ, RP11-551L14.8, CHRNA4, EN2, LYPD6, LRRC17, MAGEA4, TNNT3, MPO, QRFPR, FOLR1, VAMP8, MYCL, LAD1, OR2T8, SFTA3, RP1-85D24.1,
LTK, HOXB7, ILF3, NCAM1, NKAIN4, FRMPD1, MATK, LHX1, KCNJ4, LIN28B, ARHGAP40, COX6A2, HBB, SMPX, TIE1, PRDM13, WNK2, HAND1, MEIOB, ST8SIA4, GBX1, DLL1, TBX20, ACTN2, TMEM229A,
SOWAHA, IGKV1OR-2, CTD-2318O12.1, NUP210P1, RP11-169D4.4, RPL23AP28, VSIG2, CRPP1, RP11-641A6.8, PIK3AP1, NKX1-2, BHLHE23, CARD18, GRPEL2P3, IGHV7-81, IGLC3, OR2AT2P, OR7E163P, RP11-273P3.1, RP11-63E5.1, SCGB1C1, TRDV2, PAWRP1, TRIM55, GPC2
